Giant papillary conjunctivitis
Homo sapiens, Enrichr library Rare Diseases AutoRIF ARCHS4 Predictions

Set type: genes associated with a disease
Resource: https://amp.pharm.mssm.edu/geneshot/

Genes (200):
ACSL1, ADA2, ADAM8, ADGRE2, ADORA2A, AMPD3, ANXA11, AOAH, AP5B1, APOBR, APOL3, AQP9, ARAP1, ARHGAP30, ARRB2, BCL3, C1QA, C1QC, C3AR1, C5AR1, CASP5, CCR1, CCR5, CCRL2, CD14,
CD163, CD274, CD4, CD40, CD53, CD68, CEBPB, CREG1, CSF1R, CSF2RB, CTSB, CTSH, CTSS, CTSZ, CXCL16, CYBA, CYBB, CYTH1, CYTH4, DHX58, EFHD2, EHD1, ELF4, ELL, EMILIN2,
FCER1G, FCGRT, FERMT3, FGR, FLVCR2, FMNL1, FTL, GBP2, GMIP, GNAI2, GPR132, GPR84, GPSM3, GRAMD1A, GRN, HCK, HCLS1, HELZ2, HK3, HLA-A, HLA-B, HLA-DRB1, HLA-E, ICAM1, IFI30,
IFI35, IFNGR2, IL10RA, IL1RN, IL27, IL6R, IRF1, IRF5, IRF7, IRF9, ITGAM, ITGAX, LACTB, LAP3, LAPTM5, LCP1, LCP2, LGALS9, LILRA6, LILRB1, LILRB2, LILRB3, LILRB4, LILRB5, LITAF,
LSP1, LYN, MAN2B1, MAPKAPK2, METRNL, MGAT1, MMP19, MOB3C, MPEG1, MSC, MVP, MX2, MYO1G, MYO9B, NCF1, NCF1C, NCF2, NCKAP1L, NFKB1, NFKB2, NFKBIE, NINJ1, NOD2, NPL, OAS1,
OAS2, OASL, OGFR, OSCAR, PARP10, PARP12, PFKFB3, PIK3AP1, PIK3R5, PILRA, PIM3, PLAUR, PLEKHO1, PLEKHO2, PPM1M, PPP1R18, PRKCD, PSAP, PTAFR, PTPN6, RAB7B, RAPGEF1, RASSF5, RELB, RHOG,
RIN3, RNF19B, RPS6KA1, SBNO2, SECTM1, SIGLEC1, SIGLEC9, SIRPA, SLAMF1, SLAMF7, SLC15A3, SLC2A6, SLC43A2, SMAP2, SOCS1, SPHK1, SPI1, SQOR, SRC, STAT5A, STAT6, STK40, STX11, STXBP2, SUSD6,
TAP1, TBXAS1, TCIRG1, THEMIS2, TICAM1, TLR2, TLR8, TMEM127, TNF, TNFAIP2, TNFAIP8, TNFRSF14, TNFRSF1B, TNIP1, TOM1, TRAF1, TRIM25, TYMP, TYROBP, UNC93B1, VASP, VAV1, WAS, ZC3H12A, ZNFX1
